microRNA set: negative regulation of glycoprotein metabolic process (GO:1903019)
Species: Mus musculus
Database: miEAA, GO Annotations indirect mature

microRNAs (1):
mmu-miR-224-5p
